# collagen type XIX trimer

Organism: Rattus norvegicus
Source: Gene Ontology annotations
Aspect: cellular component
Evidence codes: IEA electronic annotation

A collagen homotrimer made of three alpha1(XIX) collagen chains, each presenting interrupted triple helical collagen domains. Localizes to basement membrane ECMs, not known to associate with any fibrillar collagens that are predominantly found in the interstitial extracellular matrix.

Genes annotated directly (1):
- Col19a1 (collagen type XIX alpha 1 chain): part of, IEA

Identifier: GO:1990318
Parent terms: is a collagen trimer; is a extracellular protein-containing complex; part of collagenous component of basement membrane
